Organism: Mus musculus
Source: Gene Ontology annotations
Aspect: biological process
Evidence codes: IBA biological aspect of ancestor; IEA electronic annotation; IMP mutant phenotype; ISO sequence orthology; ISS sequence or structural similarity

Genes annotated directly (9):
- Itgb1bp1 (integrin beta 1 binding protein 1): involved in, IMP PMID:18227284; IBA; IEA; ISO
- Mmp14 (matrix metallopeptidase 14 (membrane-inserted)): involved in, ISO; IEA
- Apod (apolipoprotein D): involved in, ISS; IEA; ISO
- Pten (phosphatase and tensin homolog): involved in, ISS; ISO
- Cul5 (cullin 5): acts upstream of or within, ISO | involved in, ISS; ISO
- Dmtn (dematin actin binding protein): involved in, IMP PMID:18505823
- Rcc2 (regulator of chromosome condensation 2): involved in, IMP PMID:19738201
- Rab40c (Rab40C, member RAS oncogene family): acts upstream of or within, ISO | involved in, ISS; IEA; ISO
- Fam107a (family with sequence similarity 107, member A): involved in, ISS; IEA; ISO

Genes annotated directly: involved in, IEA; ISO (6):
Acvrl1 Arhgap6 Capn2 Coro1c Dusp22 Phldb2

Genes annotated directly: involved in, ISO (6):
Clasp2, Dlc1, Lrp1, Rnf7, Rnf7l, Src

GO term: negative regulation of focal adhesion assembly
Any process that stops, prevents, or reduces the frequency, rate or extent of focal adhesion assembly, the establishment and maturation of focal adhesions.
Identifier: GO:0051895
Synonyms: down regulation of focal adhesion formation; down-regulation of focal adhesion formation; downregulation of focal adhesion formation
Parent terms: is a negative regulation of cell-matrix adhesion; is a regulation of focal adhesion assembly; is a negative regulation of cell-substrate junction organization; is a negative regulation of cell junction assembly
Regulates: negatively regulates focal adhesion assembly
